GO term: skeletal muscle myosin thick filament assembly
Species: Danio rerio
Database: Gene Ontology annotations
Description: The aggregation, arrangement and bonding together of proteins to form the myosin-based thick filaments of myofibrils in skeletal muscle.
Identifier: GO:0030241
Parent terms: is a striated muscle myosin thick filament assembly; part of skeletal myofibril assembly
Aspect: biological process
Evidence codes: IBA biological aspect of ancestor; IGI genetic interaction

Genes annotated directly (3):
- mef2ca (myocyte enhancer factor 2ca): acts upstream of or within, IGI with mef2d, ZFIN:ZDB-MRPHLNO-070730-5 PMID:17537787
- smyd1a (SET and MYND domain containing 1a): acts upstream of or within, IGI with ZFIN:ZDB-MRPHLNO-060524-9, ZFIN:ZDB-MRPHLNO-140103-2 PMID:24466251
- tcap (titin-cap (telethonin)): involved in, IBA
